Gene list: PS(18:3(9Z,12Z,15Z)/14:0)
Species: Homo sapiens
Database: Harmonizome dataset HMDB Metabolites of Enzymes
Link: http://www.hmdb.ca/metabolites/HMDB12407
Set type: metabolite
Association: protein-metabolite associations by manual literature curation
Measurement: association by literature curation

Genes (39):
ANXA9 ATP8A1 ATRX CAVIN2 CAVIN3 CPNE1 CPNE6 CXCL16 DGKA DGKB DGKD DGKG FNBP1 FNBP1L INPPL1 JMJD6 MFGE8 MOGAT2 PIK3C2A PISD PLA1A PLA2G10 PLCD3 PLSCR1 PLSCR2
PLSCR3 PLSCR4 PLSCR5 PRKCA PTDSS1 PTDSS2 SCARB1 SCIN SERINC1 SERINC4 SERINC5 SMPD3 SMPD4 TRIP10
